Organism: Gallus gallus
Source: Gene Ontology annotations
Aspect: molecular function
Evidence codes: IBA biological aspect of ancestor; IEA electronic annotation; ISS sequence or structural similarity

Genes annotated directly (12):
- C9orf72 (C9orf72-SMCR8 complex subunit homolog): contributes to, IBA; IEA | enables, IEA
- EIF2B3 (eukaryotic translation initiation factor 2B subunit gamma): contributes to, IEA | enables, IBA
- EIF2B4 (eukaryotic translation initiation factor 2B subunit delta): contributes to, IEA | enables, IEA
- EIF2B5 (eukaryotic translation initiation factor 2B subunit epsilon): contributes to, IEA | enables, IEA; IBA
- EPS8L2 (EPS8 like 2): contributes to, IEA
- FARP1 (FERM, ARH/RhoGEF and pleckstrin domain protein 1): enables, IEA; IBA; ISS
- LAMTOR3 (late endosomal/lysosomal adaptor, MAPK and MTOR activator 3): contributes to, IEA; ISS
- MON1A (MON1 homolog A, secretory trafficking associated): contributes to, IBA | enables, IEA; ISS
- RAB3GAP2 (RAB3 GTPase activating non-catalytic protein subunit 2): contributes to, IEA
- RIC1 (RIC1 homolog, RAB6A GEF complex partner 1): contributes to, IBA | enables, IEA
- RIC8A: enables, IBA; IEA; ISS
- SMCR8 (Smith-Magenis syndrome chromosome region, candidate 8): contributes to, IEA

Genes annotated directly: enables, IBA; IEA (12):
- SBF2 (SET binding factor 2)
- DENND4A (DENN domain containing 4A)
- SH3BP5 (SH3 domain binding protein 5)
- SBF1 (SET binding factor 1)
- DENND4C (DENN domain containing 4C)
- RCC1 (regulator of chromosome condensation 1)
- RIC8B
- RANBP10 (RAN binding protein 10)
- RPGR (retinitis pigmentosa GTPase regulator)
- ANKRD27 (ankyrin repeat domain 27)
- DENND3 (DENN domain containing 3)
- RCC1L (RCC1 like)

Genes annotated directly: enables, IEA; IBA (85):
PLEKHG7 ECT2 ARHGEF6 FGD4 PREX2 VAV3 ARHGEF16 PSD2 ARHGEF4 DOCK9 RAPGEF1 DENND6B VPS9D1 MCF2 RIN2 PLEKHG1 FGD5 PLEKHG5 RASGRF1 ARHGEF28 SOS2 CYTH1 FGD3 SPATA13 MCF2L2
RASGRP1 GAPVD1 ARHGEF5 RABIF DOCK11 TRIO NGEF ARHGEF12 RAPGEFL1 A0A8V0WZG3 DOCK3 PSD3 ARHGEF10 ARFGEF2 ARHGEF26 ARHGEF38 RAB3IL1 KNDC1 DNMBP KALRN DENND5A RASGRF2 ARHGEF9 ARHGEF37 IQSEC1
DOCK7 RAPGEF3 RAPGEF6 RASGEF1A RAPGEF5 IQSEC3 DOCK4 RIN3 CYTH4 ARFGEF1 ARFGEF3 RAB3IP ALS2 FARP2 MCF2L RGL4 DENND6A LOC107050724 PLEKHG3 GBF1 TIAM2 ARHGEF10L DOCK8 ARHGEF7 RASGRP3
PREX1 FGD6 RALGPS2 DOCK5 PSD DOCK2B DOCK2 DENND5B RGL1 ARHGEF11

Genes annotated directly: enables, IEA (49):
EGF DENND1A MYCBP2 RAP1GDS1L A0A8V1A8K7 RAPGEF4 PREB ABR PLEKHG4 OBSCN BCR ARHGEF33 ITSN2 RGL2 BCAR3 DENND1B A0A8V0ZWD6 THG1L VAV2 AKAP13 RABGEF1 ARHGEF45 NET1 RAPGEF2 RASGEF1B
PLCE1 ARHGEF2 LOC121108973 DENND2D ITSN1 CCDC88A TIAM1 SH2D3C RASGEF1C FBXO8 DIS3 RALGPS1 DENND2C LOC107050775 LAMTOR2 ARHGEF39 SOS1 ARHGEF3 ARHGEF18 DOCK1 RAP1GDS1 DENND2B CYTH3 DENND2A

Genes annotated directly: enables, IBA (9):
- EEF1D (eukaryotic translation elongation factor 1 delta)
- ALS2L (ALS2 C-terminal like)
- EEF1B2 (eukaryotic translation elongation factor 1 beta 2)
- DENND10 (DENN domain containing 10)
- EFCC1 (EF-hand and coiled-coil domain containing 1)
- DEPTOR (DEP domain containing MTOR-interacting protein)
- ARHGEF7L
- MADD (MAP kinase activating death domain)
- LOC419242 (DEP domain containing MTOR-interacting protein)

Genes annotated directly: contributes to, IBA; IEA (5):
HPS4 HPS1 EIF2B2 LAMTOR1 EIF2B1

Genes annotated directly: contributes to, IBA (5):
TRAPPC4, TRAPPC3L, CCZ1, TRAPPC3, TRAPPC10

Shown not to apply (1):
- FRMD7 (FERM domain containing 7): enables, IBA

GO term: guanyl-nucleotide exchange factor activity
Stimulates the exchange of GDP to GTP on a signaling GTPase, changing its conformation to its active form. Guanine nucleotide exchange factors (GEFs) act by stimulating the release of guanosine diphosphate (GDP) to allow binding of guanosine triphosphate (GTP), which is more abundant in the cell under normal cellular physiological conditions.
Identifier: GO:0005085
Synonyms: GDP-dissociation stimulator activity; GDS; GEF; guanyl-nucleotide release factor activity; guanyl-nucleotide releasing factor; Rho guanine nucleotide exchange factor
Parent terms: is a GTPase regulator activity
